# Joubert syndrome 14

Organism: Xenopus tropicalis
Source: Alliance of Genome Resources disease annotations
Evidence codes: IEA electronic annotation

A Joubert syndrome characterized by severe mental retardation, hypoplasia of the cerebellar vermis and molar tooth sign on brain imaging, hypotonia, abnormal breathing pattern in infancy, and dysmorphic facial features that has material basis in homozygous or compound heterozygous mutation in the TMEM237 gene on chromosome 2q33.

Associated genes (1):
- tmem237 (transmembrane protein 237): implicated via orthology, IEA based on TMEM237 (Hsa)

Identifier: DOID:0110983
Synonyms: JBTS14
Parent terms: is a Joubert syndrome; is a intellectual disability
